# muramyl dipeptide binding

Organism: Bos taurus
Source: Gene Ontology annotations
Aspect: molecular function
Evidence codes: IEA electronic annotation; ISS sequence or structural similarity

Interacting selectively and non-covalently, in a non-covalent manner, with muramyl dipeptide; muramyl dipeptide is derived from peptidoglycan.

Genes annotated directly (1):
- NOD2 (nucleotide binding oligomerization domain containing 2): enables, ISS; IEA

Identifier: GO:0032500
Parent terms: is a monocarboxylic acid binding; is a carbohydrate derivative binding
